Hypogonadotropic hypogonadism
Homo sapiens, DisGeNET, curated associations

UMLS: C0271623
Class: Disease or Syndrome

Associated genes (15):
- TACR3 (tachykinin receptor 3): score 0.83; CTD, GENOMICS_ENGLAND; 1 papers
- GNRHR (gonadotropin releasing hormone receptor): score 0.70; CTD; 1 papers
- GNRH1 (gonadotropin releasing hormone 1): score 0.65; CTD; 1 papers
- TAC3 (tachykinin precursor 3): score 0.64; CTD, GENOMICS_ENGLAND; 1 papers
- NR0B1 (nuclear receptor subfamily 0 group B member 1): score 0.50; CTD; 1 papers
- LHB (luteinizing hormone subunit beta): score 0.42; CTD; 4 papers
- FSHB (follicle stimulating hormone subunit beta): score 0.40; CTD; 3 papers
- LEP (leptin): score 0.35; CTD; 2 papers
- LEPR (leptin receptor): score 0.33; CTD; 1 papers
- PRL (prolactin): score 0.32; CTD; 1 papers
- CYP19A1 (cytochrome P450 family 19 subfamily A member 1): score 0.31; CTD; 1 papers
- CGB3 (chorionic gonadotropin subunit beta 3): score 0.30; CTD; 2 papers
- CYP17A1 (cytochrome P450 family 17 subfamily A member 1): score 0.30; CTD; 1 papers
- POLD1 (DNA polymerase delta 1, catalytic subunit): score 0.30; CTD; 1 papers
- SLC29A3 (solute carrier family 29 member 3): score 0.30; CTD; 1 papers
